Organism: Mus musculus
Source: Gene Ontology annotations
Aspect: biological process
Evidence codes: IBA biological aspect of ancestor

Genes annotated directly (1):
- Nrde2 (nrde-2 necessary for RNA interference, domain containing): involved in, IBA

Further genes annotated to more specific terms (106):
- Paip1 (polyadenylate binding protein-interacting protein 1)
- Traf3ip2 (TRAF3 interacting protein 2)
- Dhx9 (DExH-box helicase 9)
- Cirbp (cold inducible RNA binding protein)
- Tent4b (terminal nucleotidyltransferase 4B)
- Rbm24 (RNA binding motif protein 24)
- Rbm38 (RNA binding motif protein 38)
- Slirp (SRA stem-loop interacting RNA binding protein)
- Taf15 (TATA-box binding protein associated factor 15)
- Tent5c (terminal nucleotidyltransferase 5C)
- Dhx34 (DExH-box helicase 34)
- Ago2 (argonaute RISC catalytic subunit 2)
- Akt1 (Akt serine/threonine kinase 1)
- Larp1 (La ribonucleoprotein 1, translational regulator)
- Mapkapk2 (MAP kinase-activated protein kinase 2)
- Angel2 (angel homolog 2)
- Prrc2b (proline-rich coiled-coil 2B)
- Tent5b (terminal nucleotidyltransferase 5B)
- Tent5a (terminal nucleotidyltransferase 5A)
- Dicer1 (dicer 1, ribonuclease type III)
- Mettl14 (methyltransferase 14, N6-adenosine-methyltransferase subunit)
- Rbm47 (RNA binding motif protein 47)
- Rbm10 (RNA binding motif protein 10)
- Eif4enif1 (eukaryotic translation initiation factor 4E nuclear import factor 1)
- Ang4 (angiogenin, ribonuclease A family, member 4)
- Vip (vasoactive intestinal polypeptide)
- Ikbke (inhibitor of kappaB kinase epsilon)
- Hnrnpa0 (heterogeneous nuclear ribonucleoprotein A0)
- Tent5d (terminal nucleotidyltransferase 5D)
- Ang2 (angiogenin, ribonuclease A family, member 2)
- Qki (quaking, KH domain containing RNA binding)
- Apobec1 (apolipoprotein B mRNA editing enzyme, catalytic polypeptide 1)
- Fus (fused in sarcoma)
- Boll (boule homolog, RNA binding protein)
- Cryz (crystallin, zeta)
- Syncrip (synaptotagmin binding, cytoplasmic RNA interacting protein)
- Adarb2 (adenosine deaminase, RNA-specific, B2)
- Nbas (neuroblastoma amplified sequence)
- Noct (nocturnin)
- Hnrnpab (heterogeneous nuclear ribonucleoprotein A/B)
- Fam76b (family with sequence similarity 76, member B)
- Thrap3 (thyroid hormone receptor associated protein 3)
- Upf3a (UPF3 regulator of nonsense transcripts homolog A (yeast))
- Plxnb2 (plexin B2)
- Pkp3 (plakophilin 3)
- Wdr4 (WD repeat domain 4)
- Mettl4 (methyltransferase 4, N6-adenosine)
- Ybx1 (Y box protein 1)
- Dkc1 (dyskeratosis congenita 1, dyskerin)
- Slfn2 (schlafen 2)
- Ybx2 (Y box protein 2)
- Sgms1os1 (Sgms1 opposite strand transcript 1)
- Dnd1 (DND microRNA-mediated repression inhibitor 1)
- Pkp1 (plakophilin 1)
- Vegfa (vascular endothelial growth factor A)
- Myd88 (myeloid differentiation primary response gene 88)
- Cfap161 (cilia and flagella associated protein 161)
- Hnrnpu (heterogeneous nuclear ribonucleoprotein U)
- Nsun2 (NOL1/NOP2/Sun domain family member 2)
- Secisbp2 (SECIS binding protein 2)
- Pabpc1 (poly(A) binding protein, cytoplasmic 1)
- Phax (phosphorylated adaptor for RNA export)
- Tent2 (terminal nucleotidyltransferase 2)
- Ang (angiogenin, ribonuclease, RNase A family, 5)
- Ang3 (angiogenin, ribonuclease A family, member 3)
- Fxr1 (FMR1 autosomal homolog 1)
- Igf2bp3 (insulin-like growth factor 2 mRNA binding protein 3)
- Nicol1 (NELL2 interacting cell ontogeny regulator 1)
- Zfp36 (zinc finger protein 36)
- Mettl3 (methyltransferase 3, N6-adenosine-methyltransferase complex catalytic subunit)
- Csde1 (cold shock domain containing E1, RNA binding)
- A1cf (APOBEC1 complementation factor)
- Dazl (deleted in azoospermia-like)
- Fbll1 (fibrillarin-like 1)
- Hnrnpd (heterogeneous nuclear ribonucleoprotein D)
- L1td1 (LINE-1 type transposase domain containing 1)
- Mir466l (microRNA 466l)
- Rnh1 (ribonuclease/angiogenin inhibitor 1)
- Trdmt1 (tRNA aspartic acid methyltransferase 1)
- Tardbp (TAR DNA binding protein)
- Parn (poly(A)-specific ribonuclease (deadenylation nuclease))
- E2f1 (E2F transcription factor 1)
- Lrpprc (leucine-rich PPR-motif containing)
- Igf2bp2 (insulin-like growth factor 2 mRNA binding protein 2)
- Srsf1 (serine and arginine-rich splicing factor 1)
- Elavl1 (ELAV like RNA binding protein 1)
- Traf5 (TNF receptor-associated factor 5)
- Zcchc17 (zinc finger, CCHC domain containing 17)
- Traf2 (TNF receptor-associated factor 2)
- Slc11a1 (solute carrier family 11 (proton-coupled divalent metal ion transporters), member 1)
- Zar1 (zygote arrest 1)
- Tirap (toll-interleukin 1 receptor (TIR) domain-containing adaptor protein)
- Tent4a (terminal nucleotidyltransferase 4A)
- Gdnf (glial cell line derived neurotrophic factor)
- Igf2bp1 (insulin-like growth factor 2 mRNA binding protein 1)
- Naf1 (nuclear assembly factor 1 ribonucleoprotein)
- Meioc (meiosis specific with coiled-coil domain)
- Elavl4 (ELAV like RNA binding protein 4)
- Prrc2a (proline-rich coiled-coil 2A)
- Rbm46 (RNA binding motif protein 46)
- Dhx36 (DEAH-box helicase 36)
- Zc3h14 (zinc finger CCCH type containing 14)
- Mettl1 (methyltransferase 1, tRNA methylguanosine)
- Tob1 (transducer of ErbB-2.1)
- Axin2 (axin 2)
- Mtor (mechanistic target of rapamycin kinase)

GO term: negative regulation of RNA catabolic process
Any process that stops, prevents or reduces the frequency, rate or extent of RNA catabolic process.
Identifier: GO:1902369
Synonyms: down regulation of RNA breakdown; down regulation of RNA catabolic process; down regulation of RNA catabolism; down regulation of RNA degradation; down-regulation of RNA breakdown; down-regulation of RNA catabolic process
Parent terms: is a negative regulation of catabolic process; is a negative regulation of RNA metabolic process
Regulates: negatively regulates RNA catabolic process
Child terms with annotated genes: negative regulation of mitochondrial RNA catabolic process (2); RNA stabilization (92); negative regulation of tRNA catabolic process (12); negative regulation of mRNA catabolic process (84); negative regulation of miRNA catabolic process (2)
